Factor: Nfil3 (nuclear factor, interleukin 3, regulated)
Organism: Mus musculus
Source: ChIP-Atlas target genes
Method: ChIP-seq peaks within 1 kb of the transcription start site, averaged over public experiments; at most 1,000 genes are listed

Genes ranked by mean peak score (1000):
Naa60, Adnp, Sec62, Baz1b, Irf2bp1, Wee1, Coq10b, Nfe2, Per3, Sumo2, Aktip, Zfp706, Oplah, Fam76a, Per1, Smim10l1, Lonrf1, Ddx42, Ccdc47, Herpud1, Rabl6, Pogz, Hjurp, A730008H23Rik, Sumo1,
Tfeb, Abhd11, Nr1d2, Ahctf1, Ddx5, Stk35, Tef, Tchhl1, Asmt, Oasl1, Gtpbp4, D5Ertd579e, Plcb1, AW549877, Paqr7, Ccni, 2010109A12Rik, Yif1b, Zfp788, Kif13a, Map4, Ankrd40, Usp2, Nfil3, 4931422A03Rik,
Stk32c, Pbld2, Hnrnph3, Kifc5b, Rnf32, Fbxo3, Pdxk, Gm4925, Arl1, Cltc, Ppp1r3b, Lrrc27, Kifc1, Oxnad1, Dph3, Thnsl1, Enkur, Smarcd2, Marveld1, C9, Rad1, Brix1, Btg1, Tox4, Rab2b,
Tnfsf13, Mapre2, Lrrc61, Lin9, Cep120, Sspn, Adprs, Pcyox1, Cep95, Sfi1, Kmt5b, Dynll2, Etv4, Cd302, Nup58, Dbr1, Atg7, Ube2e2, Sh3glb1, Slc16a12, Ak4, Ogt, Fam169b, Gab1, Trappc1,
Cntrob, Cilk1, Dars2, Sh3gl1, Crocc, Ddit3, Nanp, Leng9, Agmo, Ttc3, Pigp, Uvssa, Arid1b, Stk25, Mphosph10, Mcee, Morc3, Chac1, Gzf1, Zbtb7a, Hdgf, Gmfb, Acbd4, Slc46a3, Zfyve9,
Cfb, Ticrr, Eef2, Vps18, Gins4, Kdm3b, Hnrnpa2b1, Cbx3, Rev1, Sec24a, Agpat1, Polr2m, Acat2, Tmco6, Rp9, Slc1a4, Chmp1b, Ivd, Isca1, Srprb, Ces1d, Per2, Fis1, Engase, Nudt15,
Rnf13, Arhgap35, Klhl9, Ptprd, Apba1, Angel2, Hnrnph1, Top1, Trim44, Spred1, Slc20a1, Cyp7a1, Lrmda, Atf3, G3bp2, Klhl12, Rbm25, Fam151b, Igf2, Zbtb14, Yaf2, Zbtb21, Wdr27, 1600012H06Rik, Arhgap26,
Dnajb12, Abcf3, Piezo1, Exd1, Chp1, Wnt5b, Crebzf, Slc35f5, Pole4, Sorbs3, Dtx4, Cpped1, Mmaa, Fam53b, Hacl2, Snrk, Tmem63a, Copg1, Fktn, Lims1, Uso1, H2az2, Dhx33, Abca14, Trpc4ap,
Wwtr1, Lzts3, Sephs2, Fam120b, Yars1, S100pbp, Pcgf5, Nat8f6, Nrep, Plxdc1, Vasp, Chmp4c, Ints8, Cars1, Qtrt2, Ccdc191, Ciart, Sf3b2, Ushbp1, Babam1, Ep300, Gstt1, Sardh, Zcwpw2, Azi2,
Mapk14, Tpd52l2, Ier2, Jdp2, Tlcd2, Uvrag, Opa1, Tmt1a, Trim59, Man2b2, Pabpn1, Rbp4, Zfand4, Ap5s1, Abca8b, Wdr36, Xrcc1, Snx27, Hsd3b3, Rap2a, Xrcc6, Desi1, Pcbp1, Akr1d1, Echs1,
Clk4, BC049762, Taco1, Cacul1, Gna14, Ube3d, P2ry1, Med4, Bsdc1, Crls1, Maco1, Trak1, Atp5mc2, Nop14, Grk4, Adcy10, Ptch2, Palld, Rwdd3, Xrn2, Gmppb, Specc1, Tjp2, Endov, Mesd,
Timm21, Fbxo15, Prkx, Phip, Prmt3, Man1b1, Ptpmt1, Fam53c, Cwf19l2, Ormdl3, Ccdc110, Slc6a9, Zmynd8, Hat1, Fdxacb1, Cfap68, Mterf1a, Prcp, Nedd4, Mrps33, Pja1, Polr3e, Ccdc15, Tmem222, Ppp1r15b,
Plcd3, Mterf1b, Tecpr1, Tpd52l1, Rnmt, Mims1, Psmd4, Pemt, Trip12, Fbxo36, Clpb, Vps13d, Gcc2, Tlnrd1, Josd1, Crybg1, Eif1, Slx1b, Bola2, Iars1, Kxd1, Mfhas1, Cutc, Cox15, Ubr4,
Ddias, Brd1, Lrfn2, Vnn3, Dnaja2, Stk38, Rab43, Erlin2, Comtd1, Pkm, Pdap1, Bud31, Krt18, Gbp6, Dennd6b, Tspan31, Angptl8, Ints7, Dtl, Bloc1s5, Ssbp3, Ankrd6, Zfp687, Ndufaf4, Nat8f7,
Setd1a, Rpl15, Nkiras1, Wbp2, Uqcrq, Ankrd11, Mars1, Csnk1g2, Hcar2, Dpf3, Psmb2, Tti1, Rprd1b, Polr2j, Plcg1, Cyp2b10, Eif2s2, Ins2, Ruvbl2, Mrpl54, Gys1, Bcar3, Got1, Irak2, Abcg8,
Spty2d1, Gabarapl2, H4c1, Arel1, Ppif, Bkgd, Ist1, Vps13a, Mocs2, Chd9, Fosb, Fam133b, Pkn3, Zcchc14, Dhx8, Rsad1, Ctsl, Mpc2, Abhd8, H3c1, Rad23b, Nfkbiz, Coq5, Gabpb2, Rpp14,
Htd2, Dtymk, Txlna, Pipox, Shld1, Pgm1, Casc3, Maoa, Cpt1a, Txndc16, Gpr137c, Rpp38, Nr2c1, Hmgn2, Alyref2, Rictor, Slc10a1, Pck1, Zhx2, Abcg5, Mal2, Ccbe1, Hsd11b1, Hikeshi, Zfp141,
Chtop, H2-T13, Ccdc166, Cpne8, Kif1b, Uchl5, Ro60, Phyh, Mrpl17, Nae1, Nadk, Ca7, Sepsecs, Ralgapb, N4bp2l1, Crot, Plk3, Mocs3, Hpx, Dpm1, Dhrs7, Atg101, Phf19, Ppm1l, Inpp5a,
Wsb1, Atg16l1, Atf6, Crem, Bhlhe40, Xylb, Utp25, Klf1, Lztfl1, Meis1, Wwox, Nudt18, Dgat2, Bche, Tmem87b, Msrb1, Vmn2r4, Garem1, Pycr1, Tmem11, Gorasp2, Usp48, Gnb2, 1700030J22Rik, Mideas,
Fmc1, Atg5, Chek1, Acnat1, Trit1, Eif4a1, Cgnl1, Cfap299, Mrps2, Cdc42, Trim39, Polr3a, Tram1, Impact, Mrpl39, Srp9, Gsta2, Ppargc1b, Knl1, Ints14, Ppp1r11, Mapk1ip1l, Rnf5, Lyrm9, Irs2,
Alg1, Alcam, Usp37, Cnot9, Ark2n, Asb6, Hook2, Zcchc7, Nsun4, Mpc1, Elovl5, Slc52a3, Tiparp, Hlcs, Exosc8, Dux, Alg5, Osbpl3, Cyb5r4, Lrrc59, Ank, Sult2a8, Chd1l, Matcap2, Slc25a12,
Alb, Tmem44, Xrcc5, Aurkaip1, H4c14, Tnfaip3, Ago1, Cenatac, Kat7, Ins1, Dnajb9, Golga5, Ndufb7, Ing3, Ubqln1, Rnf14, H6pd, Cxcl1, Trappc5, St7, Slc22a26, Ostf1, Nmrk1, Sphk2, Rpl18,
Syn3, Rps29, Mfn2, Cdip1, Sh3pxd2a, Apoe, Slc38a7, Diaph3, Arsg, Atp7b, Alg11, Nipsnap2, Zfp7, Scap, Tmem126b, Nsfl1c, Pcbp2, Klf15, Mgst1, Qtman, Aaas, Rps17, Mpp7, Aunip, Smim8,
Sh3bp5, Fem1c, Tcf12, H2ac25, Trib1, Paxx, Cln8, Trmt10a, Mttp, Noc3l, Esco1, Znhit1, Plod3, Gm38510, Sil1, Spr, Zbtb45, Rars1, Clcn3, Ciao3, Itpk1, Selenot, Rarb, Tomm6, Mettl25,
Ccdc59, Prkag2, Mthfr, Isoc2a, Clcn6, Snapin, Nat10, Rpl26, Ces1g, Ltbp2, Smarce1, Marchf5, Cpeb3, Slc39a13, Creb5, P2rx4, Snx10, Mtus1, Becn1, Ubap1, Cox18, Zfp41, Bcl6, Bms1, Hspa5,
Dnajc19, Atrnl1, Pink1, Atad2, Etfrf1, Dnai7, Rnf103, Epb41, Trmt2a, Slc29a1, Ranbp1, H3f3b, Upf3a, Chac2, Utp3, Nol7, Slc25a37, App, Ndufc1, Sap30, Pfdn2, Nit1, Wdr70, Pus10, Lrrc73,
Ocel1, L3mbtl3, Il6ra, Phf12, Ces1c, Brd4, Nob1, Denr, Rapgef1, Ndufaf5, Esf1, Rnase4, Ang, Rffl, Abhd18, Tlcd1, Sidt2, Psmd6, Poln, Haus3, Gm7592, Amz2, Adck5, Sec14l4, Erbb3,
Rpl22l1, Ostm1, Neu2, Surf6, Srsf2, Mfsd11, Paqr3, Pnpla8, R3hcc1, Lsm11, Atp23, Cnot1, Usp36, Nf2, Klf10, Hexim2, Rasl2-9, Coro1c, Slc31a1, Fkbp15, Cyp1a1, Snrpb2, Prr5l, Rimbp3, Def8,
Eid2b, Ilrun, Wfdc21, Pfn4, Ncoa4, Aspa, Agfg1, Zbtb34, Spata1, Gnptab, Gng5, Cenpu, Nol11, Tmem175, Ndufa6, Hnrnpa3, Gak, Alg10, Zfp619, Pgk1, Dap3, Rnf145, Gnpnat1, Fignl1, Pomk,
Fhip1b, Chd8, Rab7, Med11, Aqp9, Wfdc17, Cipc, Ccdc88a, Tab1, Nfkbil1, Ifrd1, Atp6v1g2, Wbp11, BC049715, Coxfa4l3, Kmt2a, Rps3a1, Nt5dc1, Atp5mj, Zfp395, Hrg, Nbr1, Brca1, Fitm2, Synj2,
Hspa9, Zfp696, Glyctk, Crcp, Ggcx, Fdxr, Trub2, Mettl23, Inhbe, H4c3, Palb2, Dctn5, Slc39a10, Esrra, Errfi1, Unc45a, Ebag9, Rpia, Peli2, Dtd1, Rabggta, Retreg2, Nup133, Esyt2, Cnppd1,
Cdc14b, Rsph3a, Cspp1, Cops5, Saal1, Marveld3, Zfp64, Esyt1, Timm8b, Sdhd, Serinc3, Inpp4a, Ssu72, Myh9, Dnm1, Ndufb10, Mfsd8, Mbd1, Acss2, Zfp975, Snx19, Ddx46, Nt5c2, Vmn1r8, Cycs,
Slc25a28, Coa7, Aars1, Llgl2, Fgl1, Cmss1, Cdk11b, Usp8, Ddx47, Rbm39, Kdg4, Vrk1, Dgat1, Fads2, Dlat, Ptcd1, Nme1, Hspe1, Hspd1, Cpsf4, LOC114841036, Fkbp2, Mthfd1l, Mrps16, Tars1,
Rbsn, Pnpla3, Tirap, Mis12, Derl2, Mrpl12, Mnd1, Vapa, Cotl1, Eif4e, Tnfaip1, Tmcc3, Ift20, Drc8, Cdkn2b, Amy1, Mia2, Gpld1, Utp18, Rps5, Mbtd1, Haspin, Scnn1g, H2ac19, H2ac18,
Faf2, Cyp3a13, Trio, Prkab1, Gm13290, Gm13289, Gm13285, Slc13a1, Gch1, Cnot2, Aftph, Masp2, Fbxo7, Hspa14, Cdnf, Gsta5, Mafa, Tex14, Ahcy, St6gal1, Clcn4, Rusc1, Rara, Zfp398, Prnp,
Prn, Llph, Ccdc28a, Telo2, Slc35d1, Slc33a1, Nit2, Mtnr1a, Lrig2, Rpl13a, Pou6f1, Mthfd2, Phrf1, Flcn, Nars1, Rsph3b, Ube2d3, Tfg, Cdk20, Alkbh2, Abcc5, Tiprl, Cyp2c54, B9d1, Rint1,
Clu, Iqgap2, H2aj, Psmd5, Acot12, Pdcl3, Bmf, Tuba1a, Slc22a7, Rpn2, Raf1, Mroh8, Nhlrc2, Dclre1a, Tmem154, Rpl36, Ccl3, Dpp8, Pparg, Tor1aip2, Tor1aip1, Zfp84, Cyth1, Stk40, Smim7,
Bcl9l, Paip2, Chdh, Acnat2, Zhx1, Pals1, Slc37a1, Sema4c, Os9, Mlst8, Ces1f, Npc1, Rbpjl, Dph5, H3c6, Ggnbp2, Cyp2d22, Tmem65, Ercc4, Ppip5k2, Gin1, Mid1ip1, Eapp, Ccnl1, Slc9a9,
Elf4, Gm13287, Stx16, Ncaph, Isy1, Eno1, Zfp219, Fmo1, Wdr37, Rplp0, Gtf2h2, Efcab14, Api5, Polr2c, Gm13279, Gm13278, Srebf2, Rnf125, Gatad2a, Rdh7, Pfdn4, Rcan2, Ces1e, Jmjd1c, Sirpa,
Ifit3b, Gm13288, Vps4a, Relt, Pgam5, H13, C1rl, Snrpd1, Rrp1, Zfp638, Trmt5, Slc38a6, Armc8, Prlr, Pdrg1, Nampt, Ccp110, Castor2, Slc6a4, Scrib, Prkag1, Aldh2, Zfp1, Ugt2b1, Zfp90
